# PMC4537115-pone.0135720.pdf-0-EGR1 EGR1

Organism: Homo sapiens
Source: Enrichr library Rummagene transcription factors
Set type: gene sets mined from supplementary tables of open-access papers
Resource: https://rummagene.com/

Genes (17):
COLEC12, EGR4, CREB5, CALCA, GAPDH, HOXA9, DUSP2, CCR4, ABL2, PTGS2, LY6D, CCL20, JUN, ARC, FOS, IL6, LST1

Study: PMC4537115
